# NONHSAG023907

Organism: Homo sapiens
Source: miEAA, NPInter mature

microRNAs (14):
hsa-miR-129-5p, hsa-miR-18a-3p, hsa-miR-18b-5p, hsa-miR-223-3p, hsa-miR-323a-3p, hsa-miR-324-3p, hsa-miR-329-3p, hsa-miR-362-5p, hsa-miR-452-3p, hsa-miR-4676-3p, hsa-miR-4735-5p, hsa-miR-495-3p, hsa-miR-5688, hsa-miR-892c-3p
